Transcription factor: Tbx21 (T-box 21)
Species: Mus musculus
Database: TFLink, small-scale evidence

Targets (10):
- Hand2 (heart and neural crest derivatives expressed 2): inferred by curator [TRRUST]; PMID 21048154, 29087512
- Il4 (interleukin 4): chromatin immunoprecipitation assay, inferred by curator [GTRD, TRRUST]; PMID 29087512, 27924024, 21321581
- S1pr5 (sphingosine-1-phosphate receptor 5): inferred by curator [TRRUST]; PMID 19808259, 29087512
- Spp1 (secreted phosphoprotein 1): chromatin immunoprecipitation assay, inferred by curator [GTRD, TRRUST]; PMID 16604075, 27924024, 29087512, 16286640
- Il23r (interleukin 23 receptor): inferred by curator [TRRUST]; PMID 21702922, 29087512
- Ifng (interferon gamma): chromatin immunoprecipitation assay, inferred by curator [GTRD, TRRUST]; PMID 17229448, 19818655, 21061434, 21642544, 29087512, 27924024 and 1 more
- Il21 (interleukin 21): inferred by curator [TRRUST]; PMID 29087512, 15684054
- Sgpp1 (sphingosine-1-phosphate phosphatase 1): chromatin immunoprecipitation assay, inferred by curator [GTRD, TRRUST]; PMID 16604075, 27924024, 29087512, 16286640
- Gata3 (GATA binding protein 3): chromatin immunoprecipitation assay, inferred by curator [GTRD, TRRUST]; PMID 29087512, 27924024, 16520391
- Il7 (interleukin 7): inferred by curator [TRRUST]; PMID 29087512, 21321581
